Transcription factor: TERF2 (telomeric repeat binding factor 2)
Species: Homo sapiens
Database: ChEA3 tissue library, cervix
Content: genes co-expressed with the factor in samples of this tissue

Co-expressed genes (300):
R3HDM1, APOBR, RPS6P25, CCR6, SCNM1, GPM6A, NDUFA7, TMIGD3, NCALD, PRRG3, SH3BGRL3, CHRNA6, HS3ST1, FADS6, TIGIT, IL6R, APOOL, RP3-476K8.4, JMJD7, AOC1, RPL15P2, SV2C, AC016712.1, CTD-2015H6.2, MVB12A,
ZNF302, FGF22, SIRPG, SUPT4H1, NSMCE1, BID, NDUFAF4, RGS19, RPS27AP2, TRBC1, NDUFC1, FOXP4, REG4, GZMA, GMFB, FABP1, EEF1AKMT1, RP11-476B13.2, CD2, CTD-3193K9.1, SLAMF6, FERMT3, ZNF467, GNLY, MPP1,
CD3D, NDUFC2-KCTD14, LCMT2, TNFRSF10C, ZNF812P, ZPR1, DMBT1L1, S100B, TAPBP, WDR83OS, ADGRE2, RP11-694O4.1, IGSF11, LAIR2, HTR1D, MTND6P9, RPF2, CD52, CYBB, MRPL21, GZMB, IL22, RP11-449H3.3, GLRX, COX6B1,
GZMH, STX8, XCL2, RP13-93L13.2, TPRKB, BATF3, RHBG, ATP5PF, CTC-479C5.12, MTND4P30, RP11-475C16.1, NHP2, CYSTM1, LSM6, FKBP15, DTHD1, CD300A, PILRA, KCNJ2, PFDN1, SLITRK2, SELENOH, TIPE2, LPAR5, AGMAT,
RP11-118F2.2, NCF1, IL2, AC090602.2, ARMCX7P, GREM2, RGS10, BLVRA, ANKRD30BP2, RP11-7F17.1, FYB1, PARVG, RP11-364M6.1, COPS7B, PLAAT3, NFE2, TMA16, CTC-398G3.2, RP11-215A21.2, TMBIM4, RPS6P20, IRAK2, RP11-360O19.5, HMGCS2, TLR5,
CTD-2301A4.3, SHROOM4, MTND4LP30, HCLS1, NSRP1P1, MRPS17, FBXW4P1, ANKUB1, FOXP1, RP11-435F13.2, ANKRD11, LCP2, RP11-175B9.3, PIK3CG, COA3, SPIB, CD28, RPL35P5, TSSC2, EIF3K, CSF2RB, WDR83, RPL5P4, RP5-1056L3.3, GSAP,
GPR34, SRRM1, PSENEN, AIF1, FAM229B, NOL7, ZKSCAN3, AGBL5, SEMA6B, RPL36AP13, RP11-621K7.1, GMEB1, MRPL27, NSRP1, MAEA, ACER1, CKLF, ZNF815P, COTL1, IRF2, RFXANK, CD14, RPL21P18, LY9, MAML3,
RPL21P112, TYROBP, RSL1D1, CCNI2, RP11-745O10.4, FBP1, CHST9, IL3RA, LSM3, RPL39L, CKLF-CMTM1, FCGR1BP, RASGRP4, HLA-DPA1, CD36, HSP90AA5P, RP1-102E24.1, S100A7A, RPL21P127, POU2F2, ZMAT1, RPL26P31, NEDD4L, DNMT3A, VAMP8,
CPM, RP11-80H18.3, S100A11, RPL31P11, CTD-2521M24.4, FBXW12, PRAM1, C3orf49, ATP5MG, TRAF3, TH, CALML4, ZNF438, WSB2, IGSF6, ARHGDIB, RP11-397E7.4, RP11-340I6.6, CDH17, MORN4, CAPN8, ORM1, POLR3K, TMEM121B, LYN,
AC019181.3, RP13-228J13.6, CD1B, RUNX3, COMMD6, ALOX5AP, LCK, CWC25, COMT, CORO1A, TRBC2, GPR171, COX17, CTC-498M16.3, RPL26L1, FCER1A, RP11-771F20.1, ACOT13, HMGCL, USB1, MGST2, RP4-597J3.1, UQCR10, LEPROTL1, ATAD3C,
TM6SF1, CA1, RP11-235E17.2, RPL21P131, SIGLEC7, AC009950.1, IGFLR1, FOLR2, RP11-69L16.5, RP11-305M3.2, ETFDH, RNF4, CSTF1, UBA52, RPL35, MTND1P23, NINJ1, EYA1, ATP5F1A, POLR1G, C1orf54, PMS2P9, SRFBP1, RPL32P34, RP11-346I3.2,
C1orf167, MTRNR2L10, SAP18, RGS18, C18orf32, PEPD, LAIR1, SLAMF8, JAML, HNRNPCP4, TOMM6, IL2RB, ETS2, OST4, ADGRG5, TLK2P1, RPL35P4, SOX11, COMMD9, LYRM1, ITGAX, CYP3A43, GMFG, RP11-48B14.1, MED19
